Organism: Homo sapiens
Source: miEAA, NPInter mature

microRNAs (2):
hsa-miR-186-3p hsa-miR-342-3p

microRNA set: FIBP
